TG(24:0/22:5(7Z,10Z,13Z,16Z,19Z)/22:5(4Z,7Z,10Z,13Z,16Z))
Homo sapiens, Harmonizome dataset HMDB Metabolites of Enzymes

Link: http://www.hmdb.ca/metabolites/HMDB47669
Set type: metabolite
Association: protein-metabolite associations by manual literature curation
Measurement: association by literature curation

Genes (34):
APOA1, APOA4, APOA5, APOB, APOC3, APOE, CD36, CEL, CES1, CETP, CPT1A, CPT1B, CPT2, DGAT1, DGAT2, LIPA, LIPC, LIPE, LIPF, LIPG, LPL, MGLL, MOGAT1, MOGAT2, MOGAT3,
MTTP, P4HB, PLB1, PNLIP, PNLIPRP1, PNLIPRP2, PNPLA3, PNPLA4, SLC27A1
